tauopathy
Danio rerio, Alliance of Genome Resources disease annotations

A neurodegenerative disease that has material basis in the pathological aggregation of tau protein in so-called neurofibrillary tangles (NFT) in the human brain.

Identifier: DOID:680
Synonyms: tauopathies
Parent terms: is a neurodegenerative disease
Child terms with annotated genes: Alzheimer's disease (582); progressive supranuclear palsy (12)
Further genes annotated only to more specific terms: 585
Evidence codes: IEA electronic annotation

Associated genes (28):
- appa (amyloid beta precursor protein a): implicated via orthology, IEA based on APP (Hsa)
- appb (amyloid beta precursor protein b): implicated via orthology, IEA based on APP (Hsa)
- ccna1 (cyclin A1): implicated via orthology, IEA based on CycA (Dme)
- ccna2 (cyclin A2): implicated via orthology, IEA based on CycA (Dme)
- cdk1 (cyclin dependent kinase 1): implicated via orthology, IEA based on Cdk1 (Dme)
- cdkn1bb (cyclin dependent kinase inhibitor 1Bb): implicated via orthology, IEA based on dap (Dme)
- cdkn1ca (cyclin dependent kinase inhibitor 1Ca): implicated via orthology, IEA based on dap (Dme)
- dst (dystonin): implicated via orthology, IEA based on shot (Dme)
- enah (ENAH actin regulator): implicated via orthology, IEA based on unc-34 (Cel)
- evla (Enah/Vasp-like a): implicated via orthology, IEA based on unc-34 (Cel)
- evlb (Enah/Vasp-like b): implicated via orthology, IEA based on unc-34 (Cel)
- hap1 (huntingtin associated protein 1): implicated via orthology, IEA based on milt (Dme)
- macf1a (microtubule actin crosslinking factor 1a): implicated via orthology, IEA based on shot (Dme)
- macf1b (microtubule actin crosslinking factor 1b): implicated via orthology, IEA based on shot (Dme)
- mapta (microtubule-associated protein tau a): implicated via orthology, IEA based on MAPT (Hsa), ptl-1 (Cel), tau (Dme) | marker via orthology, IEA based on MAPT (Hsa)
- maptb (microtubule-associated protein tau b): implicated via orthology, IEA based on MAPT (Hsa), Mapt (Rno), tau (Dme) | marker via orthology, IEA based on MAPT (Hsa)
- mnmip1 (manchette microtubule inner protein 1): implicated via orthology, IEA based on cindr (Dme)
- rapgef3 (Rap guanine nucleotide exchange factor (GEF) 3): implicated via orthology, IEA based on RAPGEF3 (Hsa)
- rbl1 (retinoblastoma-like 1 (p107)): implicated via orthology, IEA based on Rbf (Dme)
- reep1 (receptor accessory protein 1): implicated via orthology, IEA based on ReepA (Dme)
- reep2 (receptor accessory protein 2): implicated via orthology, IEA based on ReepA (Dme)
- reep3a (receptor accessory protein 3a): implicated via orthology, IEA based on ReepA (Dme)
- reep3b (receptor accessory protein 3b): implicated via orthology, IEA based on ReepA (Dme)
- sh3kbp1 (SH3-domain kinase binding protein 1): implicated via orthology, IEA based on cindr (Dme)
- snrpb (small nuclear ribonucleoprotein polypeptides B and B1): implicated via orthology, IEA based on SmB (Dme)
- trak1a (trafficking protein, kinesin binding 1a): implicated via orthology, IEA based on milt (Dme)
- trak1b (trafficking protein, kinesin binding 1b): implicated via orthology, IEA based on milt (Dme)
- vaspa (vasodilator stimulated phosphoprotein a): implicated via orthology, IEA based on unc-34 (Cel)
